GO term: low voltage-gated calcium channel activity
Species: Xenopus tropicalis
Database: Gene Ontology annotations
Description: Enables the transmembrane transfer of a calcium ion by a low voltage-gated channel. A low voltage-gated channel is a channel whose open state is dependent on low voltage across the membrane in which it is embedded.
Identifier: GO:0008332
Synonyms: low voltage gated calcium channel activity; low voltage-dependent calcium channel activity
Parent terms: is a voltage-gated calcium channel activity
Aspect: molecular function
Evidence codes: IBA biological aspect of ancestor; IEA electronic annotation

Genes annotated directly (1):
- cacna1g (calcium channel, voltage-dependent, T type, alpha 1G subunit): enables, IEA

Genes annotated directly: enables, IBA (6):
- cacna1a (calcium channel, voltage-dependent, P/Q type, alpha 1A subunit)
- cacna1b (calcium voltage-gated channel subunit alpha1 B)
- cacna1c (calcium channel, voltage-dependent, L type, alpha 1C subunit)
- cacna1e (calcium channel, voltage-dependent, R type, alpha 1E subunit)
- cacna1f (calcium channel, voltage-dependent, L type, alpha 1F subunit)
- cacna1s (calcium channel, voltage-dependent, L type, alpha 1S subunit)
